# Duodenal Ulcer

Organism: Homo sapiens
Source: Harmonizome dataset DisGeNET Gene-Disease Associations
Set type: disease
Association: gene-disease associations curated from genetic association studies
Measurement: genetic association by data aggregation from genome-wide association and other genetic association studies

Adding UMLS CUI for Curling Ulcer C0013295. (Human Disease Ontology, DOID_1724)

Genes (101):
ABCB1 ABCB6 ABO ACO1 ADAM17 AHSA1 AIMP2 ALKBH1 ARID1B ATP12A ATP4A AVP BCL2 CFTR CRK CXCL8 CYP2C19 DDX53 DTYMK EGF EGR1 EYS F2 FLVCR1 FUCA2
GABPA GAST GHRH GRAP2 GSTM1 GSTT1 HLA-A HLA-DPA1 HLA-DPB1 HLA-DQA1 HLA-DQB1 HLA-DRB1 HNMT HSPA14 HSPA1A HSPA1B HSPA2 HSPA4 HSPD1 IFNG IL10 IL17D IL18 IL1A IL1B
IL1RN IL2 IL27 IL6 JRK LTA LY6D LY6K MAPK1 MAPK14 MIF MMP3 MMP7 MPO MUC1 MUC6 MYDGF NFE2L2 NOD1 NOS2 P4HB PGC PLA2G4A PLG POLDIP2
POU2F1 PSCA PTGS2 RBM45 RNF19A S100A8 SELE SELL SERPINA1 SERPINB2 SERPINE1 SLC11A2 SLC22A1 SLC26A6 STAT3 TBC1D9 TFRC TGFB1 TIMP1 TLR2 TLR4 TLR5 TLR9 TNF TP53
VEGFA

Link: https://www.disgenet.org/browser/0/1/0/C0013295
